Organism: Caenorhabditis elegans
Source: TransmiR v3, literature

Activated microRNAs (1):
- cel-mir-355: PMID 18794350

Transcription factor: nhr-14 (Nuclear hormone receptor family member nhr-14)
